Transcription factor: MYBL1 (MYB proto-oncogene like 1)
Species: Homo sapiens
Database: ChEA3 tissue library, muscle
Content: genes co-expressed with the factor in samples of this tissue

Co-expressed genes (300):
MPP4, CATSPER1, C1GALT1, LRRC17, CAV1, AC009237.17, AC009238.7, MYEOV, AK5, DNAJB4, SHCBP1, PDGFC, PBK, RP11-564D11.3, CEP55, LYPD6B, NPTX2, DEPDC7, RAP1GDS1, FMN2, ASAP2, HMMR, ARHGEF28, TMEFF2, CUZD1,
CAV2, RECQL, ECT2, TDP1, NECTIN3, CCDC15, RASA1, EMB, EPS8, CENPI, KRT8P14, MLPH, ARHGAP11A, ANLN, SPDL1, RP11-381E24.1, CAVIN2, MELK, SEMA7A, PKM, NDC80, TBC1D19, CIP2A, NOG, RACGAP1,
SKA3, HIF1A, BCL2L1, BLK, KIF20B, GGH, ARHGAP22, CCNE2, DUSP4, CDK15, SUSD5, STC2, MASTL, VCF1, TMX1, SSR3, KIF23, NUF2, PLCB3, ZNF367, NUDCD1, OLFML3, RP11-403F21.4, PTPN12, STK17B,
HHAT, KNL1, NLRP10, SACM1L, CD82, TCF19, PI4K2B, CENPK, FAM111A, CIT, WDHD1, RP11-502M1.1, TNPO1, ITGA10, RUNX2, SARDH, CENPE, BRCA2, ANXA2, RAD18, DSEL, CKAP2L, TRBV7-3, PLAU, CNN3,
STARD13, CDCA3, HOXC11, SLBP, PLCB4, SOAT1, ARL6IP1, DBH, EXOC1, MAN2A1, BIRC2, LYPD6, POC1A, GALNT7, STAMBPL1, PLEKHB2, WNT5A, KIFC1, FTSJ1, CDC42EP3, EIF2S1, PGBD1, ALPL, CDKN3, ARF6,
RP11-529A4.4, VANGL1, ARHGAP18, DIAPH3, MIS18BP1, OXTR, NT5E, AP3B1, TMEM171, WDR76, AC009238.8, DCK, ERLIN1, SGO2, OXSR1, BCAR3, ACTR3, ATP2B1, EXOC5, DLGAP5, TMEM123, RAB8A, ZWILCH, PORCN, TRIM59,
NEIL3, CPNE7, SLC31A2, SEPTIN14P12, TGFBR2, CPPED1, E2F7, NCAPG, FERMT3, GAS2L3, CKAP2, KIF14, TTK, RFX8, HOXC13, SYT1, KCNH1, RGMB, SLC25A24, C10orf55, DCLRE1B, AC243687.1, TIPARP, FAM24B, ULBP3,
PLK4, FAM3C, CENPU, PON2, SMIM3, DPY19L1, CORO1C, RFWD3, HTRA1, TWF1, ITGA3, AC093616.4, GOPC, TM9SF3, KNSTRN, NCEH1, LRRC46, CAPN2, ERRFI1, MANEA, S100A5, SMIM15, HDX, ASPM, ERCC6L,
CAPZA1, CHRNA1, AC009237.16, CCDC89, BRIP1, TIPE3, KIF15, MOB1A, SSB, CALM2, CENPQ, KIF11, SLC35D1, UHMK1, CDCA2, AC009237.8, ABCE1, ANTXR1, AC008522.1, GALNT5, STIL, TCP11L1, AGPS, CCNB2, FAM3C2P,
ARL6IP6, SOCS4, WASHC4, SH2B3, DNAJC9, STX2, FANCB, EXOSC9, KIF4A, IQGAP1, SCN8A, NQO1, CCNA2, UBA6, STYK1, BBS7, CCNB1, ACTN4, CHEK1, ANXA2P2, SLC71A2, RUMY1, RP1-95L4.4, TMX3, CDC42,
TMEM244, HPCAL1, ADAM17, MAP3K5, CLSPN, ACSL4, NAP1L5, S100A2, PRC1, MTFR2, ZNF699, DYNC1I2, CGB8, ZDHHC20, FEN1, ADAM9, LSP1, UHRF2, TRUB1, MSN, PRPF40A, PTPN22, ACTR2, TUBA1C, MICAL1,
PTTG1IP, MYO5A, CTB-60B18.15, ELK3, HJURP, UGCG, ABHD2, CENPF, CLIC4, PRELID3B, TRAM1L1, RNF182, SLFN12, POP1, DEPDC1, MT1E, KIF18A, IL21R, RP11-717K11.2, TRBV8-2, CD274, CEP152, TMEM50A, KCTD3, DNAJC14
